AIDA
Homo sapiens, miEAA, NPInter mature

microRNAs (5):
hsa-miR-186-3p, hsa-miR-19a-3p, hsa-miR-379-3p, hsa-miR-411-3p, hsa-miR-19b-1-5p
